Gene list: PMC2983445__F2
Species: Homo sapiens
Database: Harmonizome dataset PFOCR Pathway Figure Associations 2024
Description: Growth factor signaling pathways mediating proliferation in multipotential stromal cells (Pathway Figure Optical Character Recognition, )
Study: PMC2983445
Link: https://pfocr.wikipathways.org/figures/PMC2983445__F2.html
Set type: pathway
Association: protein-pathway associations extracted from figures in published literature
Measurement: association by literature curation

Genes (14):
HGF, EGF, SMAD4, BMP2, EGFR, SMAD3, WNT5A, SMAD2, WNT3A, ELK1, CCND1, APC, TGFB3, CTNNB1
